Compound: SORAFENIB
Species: Homo sapiens
Database: DGIdb

Targets (105):
- ABCB1 (ATP binding cassette subfamily B member 1): PharmGKB
- ABCC2 (ATP binding cassette subfamily C member 2): PharmGKB
- ABCG2 (ATP binding cassette subfamily G member 2 (JR blood group)): PharmGKB
- ABL1 (ABL proto-oncogene 1, non-receptor tyrosine kinase): DTC
- ADAMTS18 (ADAM metallopeptidase with thrombospondin type 1 motif 18): PharmGKB
- AR (androgen receptor): DTC
- ARAF (A-Raf proto-oncogene, serine/threonine kinase): inhibitor; CGI, CIViC, DoCM, MyCancerGenome, OncoKB, PharmGKB
- ARID1A (AT-rich interaction domain 1A): CIViC
- ATXN2 (ataxin 2): DTC
- AURKA (aurora kinase A): DTC
- AURKB (aurora kinase B): DTC
- AXL (AXL receptor tyrosine kinase): DTC
- BLK (BLK proto-oncogene, Src family tyrosine kinase): DTC
- BRAF (B-Raf proto-oncogene, serine/threonine kinase): inhibitor; CGI, CIViC, ChEMBL, ClearityFoundationClinicalTrial, DoCM, GuideToPharmacology, JAX-CKB, MyCancerGenome, MyCancerGenomeClinicalTrial, PharmGKB, TEND, TdgClinicalTrial
- CAMK2B (calcium/calmodulin dependent protein kinase II beta): DTC
- CBL (Cbl proto-oncogene): JAX-CKB
- CDH13 (cadherin 13): PharmGKB
- CDK19 (cyclin dependent kinase 19): inhibitor; GuideToPharmacology
- CDK8 (cyclin dependent kinase 8): inhibitor; DTC, GuideToPharmacology
- CSF1R (colony stimulating factor 1 receptor): DTC
- CTNNB1 (catenin beta 1): JAX-CKB
- CYP2B6 (cytochrome P450 family 2 subfamily B member 6): PharmGKB
- CYP2C8 (cytochrome P450 family 2 subfamily C member 8): PharmGKB
- CYP2C9 (cytochrome P450 family 2 subfamily C member 9): PharmGKB
- CYP3A4 (cytochrome P450 family 3 subfamily A member 4): PharmGKB
- DDR2 (discoidin domain receptor tyrosine kinase 2): inhibitor; GuideToPharmacology
- DYRK3 (dual specificity tyrosine phosphorylation regulated kinase 3): DTC
- EGFR (epidermal growth factor receptor): DTC, TTD
- EPHA2 (EPH receptor A2): DTC
- FGF3 (fibroblast growth factor 3): CIViC
- FGFR1 (fibroblast growth factor receptor 1): inhibitor; GuideToPharmacology, JAX-CKB, PharmGKB
- FGFR3 (fibroblast growth factor receptor 3): DTC, JAX-CKB
- FLT1 (fms related receptor tyrosine kinase 1): inhibitor; ChEMBL, DTC, MyCancerGenomeClinicalTrial, PharmGKB
- FLT3 (fms related receptor tyrosine kinase 3): inhibitor; CGI, CIViC, COSMIC, ChEMBL, DoCM, GuideToPharmacology, JAX-CKB, MyCancerGenomeClinicalTrial, NCI, OncoKB, PharmGKB, TALC, TEND, TdgClinicalTrial
- FLT4 (fms related receptor tyrosine kinase 4): inhibitor; ChEMBL, DTC, MyCancerGenomeClinicalTrial, PharmGKB, TALC, TEND, TdgClinicalTrial
- GMNN (geminin DNA replication inhibitor): DTC
- HIF1A (hypoxia inducible factor 1 subunit alpha): PharmGKB
- HIPK2 (homeodomain interacting protein kinase 2): DTC
- HIPK4 (homeodomain interacting protein kinase 4): DTC
- HMOX1 (heme oxygenase 1): CIViC
- IDH2 (isocitrate dehydrogenase (NADP(+)) 2): JAX-CKB
- IRAK1 (interleukin 1 receptor associated kinase 1): DTC
- JAK1 (Janus kinase 1): JAX-CKB
- JAK3 (Janus kinase 3): JAX-CKB
- KDR (kinase insert domain receptor): inhibitor; CIViC, ChEMBL, ClearityFoundationClinicalTrial, DTC, GuideToPharmacology, MyCancerGenome, MyCancerGenomeClinicalTrial, PharmGKB, TALC, TEND, TTD, TdgClinicalTrial
- KIT (KIT proto-oncogene, receptor tyrosine kinase): inhibitor; CGI, CIViC, ChEMBL, DoCM, GuideToPharmacology, JAX-CKB, OncoKB, PharmGKB, TALC, TEND, TTD, TdgClinicalTrial
- KRAS (KRas proto-oncogene, GTPase): CGI
- LIMK1 (LIM domain kinase 1): DTC
- LYN (LYN proto-oncogene, Src family tyrosine kinase): DTC
- MAP2K1 (mitogen-activated protein kinase kinase 1): inhibitor; TALC
- MAP2K6 (mitogen-activated protein kinase kinase 6): PharmGKB
- MAP3K20 (mitogen-activated protein kinase kinase kinase 20): DTC
- MAP4K5 (mitogen-activated protein kinase kinase kinase kinase 5): DTC
- MAPK1 (mitogen-activated protein kinase 1): PharmGKB
- MAPK10 (mitogen-activated protein kinase 10): PharmGKB
- MAPK11 (mitogen-activated protein kinase 11): PharmGKB
- MAPK12 (mitogen-activated protein kinase 12): PharmGKB
- MAPK13 (mitogen-activated protein kinase 13): PharmGKB
- MAPK14 (mitogen-activated protein kinase 14): DTC, PharmGKB
- MAPK3 (mitogen-activated protein kinase 3): PharmGKB
- MAPK4 (mitogen-activated protein kinase 4): PharmGKB
- MAPK6 (mitogen-activated protein kinase 6): PharmGKB
- MAPK7 (mitogen-activated protein kinase 7): PharmGKB
- MAPK8 (mitogen-activated protein kinase 8): PharmGKB
- MAPK9 (mitogen-activated protein kinase 9): PharmGKB
- MC4R (melanocortin 4 receptor): DTC
- MINK1 (misshapen like kinase 1): DTC
- MKNK2 (MAPK interacting serine/threonine kinase 2): DTC
- NF1 (neurofibromin 1): CGI
- NFE2L2 (NFE2 like bZIP transcription factor 2): DTC
- NOS3 (nitric oxide synthase 3): PharmGKB
- NR1I2 (nuclear receptor subfamily 1 group I member 2): PharmGKB
- NRAS (NRAS proto-oncogene, GTPase): CGI, JAX-CKB
- NTRK1 (neurotrophic receptor tyrosine kinase 1): DTC
- NTRK2 (neurotrophic receptor tyrosine kinase 2): DTC
- NTRK3 (neurotrophic receptor tyrosine kinase 3): DTC
- NTSR1 (neurotensin receptor 1): DTC
- PAX8 (paired box 8): DTC
- PDGFRA (platelet derived growth factor receptor alpha): inhibitor; CGI, CIViC, DTC, MyCancerGenomeClinicalTrial
- PDGFRB (platelet derived growth factor receptor beta): inhibitor; ChEMBL, ClearityFoundationClinicalTrial, DTC, GuideToPharmacology, MyCancerGenome, MyCancerGenomeClinicalTrial, PharmGKB, TALC, TEND, TTD, TdgClinicalTrial
- PIK3CA (phosphatidylinositol-4,5-bisphosphate 3-kinase catalytic subunit alpha): JAX-CKB
- PLK4 (polo like kinase 4): DTC
- PRKCE (protein kinase C epsilon): PharmGKB
- PTEN (phosphatase and tensin homolog): JAX-CKB
- PTPN6 (protein tyrosine phosphatase non-receptor type 6): DTC
- RAF1 (Raf-1 proto-oncogene, serine/threonine kinase): inhibitor; CGI, ChEMBL, GuideToPharmacology, MyCancerGenome, MyCancerGenomeClinicalTrial, PharmGKB, TEND, TdgClinicalTrial
- RET (ret proto-oncogene): inhibitor; CIViC, ChEMBL, DTC, GuideToPharmacology, JAX-CKB, MyCancerGenome, NCI, PharmGKB
- RPS6KB1 (ribosomal protein S6 kinase B1): DTC
- SLC15A2 (solute carrier family 15 member 2): PharmGKB
- SLC22A1 (solute carrier family 22 member 1): PharmGKB
- SLCO1B1 (solute carrier organic anion transporter family member 1B1): PharmGKB
- SLK (STE20 like kinase): DTC
- SRPK1 (SRSF protein kinase 1): DTC
- TAOK1 (TAO kinase 1): DTC
- TNF (tumor necrosis factor): PharmGKB
- TNNI3K (TNNI3 interacting kinase): inhibitor; GuideToPharmacology
- TP53 (tumor protein p53): JAX-CKB
- UGT1A9 (UDP glucuronosyltransferase family 1 member A9): PharmGKB
- VEGFA (vascular endothelial growth factor A): inhibitor; CGI, MyCancerGenomeClinicalTrial, PharmGKB
- VEGFB (vascular endothelial growth factor B): inhibitor; MyCancerGenomeClinicalTrial
- VEGFC (vascular endothelial growth factor C): inhibitor; MyCancerGenomeClinicalTrial
- VHL (von Hippel-Lindau tumor suppressor): CGI
- WWOX (WW domain containing oxidoreductase): PharmGKB
- YES1 (YES proto-oncogene 1, Src family tyrosine kinase): DTC
- ZHX2 (zinc fingers and homeoboxes 2): inhibitor; CIViC, TALC
